protein depalmitoylation
Homo sapiens, Harmonizome dataset GO Biological Process Annotations 2025

The removal of palymitoyl groups from a lipoprotein. (Gene Ontology, GO_0002084)

Link: http://amigo.geneontology.org/amigo/term/GO:0002084
Set type: biological process
Association: gene-biological process associations from curated gene annotations
Measurement: association by literature curation

Genes (7):
ABHD10, ABHD17A, ABHD17B, ABHD17C, LYPLA1, LYPLA2, PPT1
